Organism: Homo sapiens
Source: Orphanet rare diseases and associated genes

Associated genes (1):
- PYCR1 (pyrroline-5-carboxylate reductase 1): disease-causing germline mutation(s), PMID:22052856

Disease: PYCR1-related De Barsy syndrome
Identifier: ORPHA:293633
Parent terms: is a De Barsy syndrome
